Organism: Homo sapiens
Source: Harmonizome dataset CCLE Cell Line Gene CNV Profiles
Set type: cell line
Association: gene-cell line associations by copy number variation of gene across cell lines
Measurement: copy number variation by microarray

High copy number (744):
TSPAN7, SENP6, MYO6, CALN1, CRYBB3, CRYBB2, MIAT, CRYBA4, MIR548J, KDM6A, TEAD4, LHFPL7, LOC100128531, KIAA1671, CRYBB2P1, FILIP1, TFIP11, ASPHD2, SRRD, HPS4, TPST2, BRCA1, CRYBB1, SGSM1, IGLL3P,
GRK3, SEZ6L, IMPG1, LRP5L, ADAMTSL5, PCSK4, REEP6, PLK5, C19orf25, MBD3, MEX3D, APC2, GAMT, DAZAP1, UQCR11, TENM1, MUM1, MIR320C1, SNRPD1, ZNF718, CCND2, LINC01549, EFNA2, FAM174C, NDUFS7,
RPS15, ABHD3, ATP8B3, HCN2, POLRMT, RNF126, FGF22, BSG, BTG3, CXADR, GAREM1, TCF3, GMCL2, PHYKPL, HNRNPAB, CIRBP, CIRBP-AS1, MUCL1, OR6C3, OR6C75, LOC100288123, REXO1, MIR1909, PTEN, MISP,
PALM, GZMM, CDC34, PRSS57, FSTL3, AMY2A, C2CD4C, WBP11P1, SHC2, MIB1, MEP1B, MIR4741, GLYCAM1, LACRT, DCD, CLK4, ZNF354A, PRB1, OR6C1, ZNF454, AACSP1, ZFP2, GRM6, ZNF879, ZNF354C,
OR6C65, OR6C76, OR6C2, RNF138, OR6C70, OR6C68, RNF125, ONECUT3, TTR, B4GALT6, TRAPPC8, DSG1, DSG2, SLC25A52, LOC100652770, RBBP8, PCDH15, TRG-AS1, OR2AP1, TMT1B, OR10P1, CABLES1, PLPP2, GPX4, ARHGAP45,
POLR2E, SBNO2, PPP1R1A, PDE1B, NHP2, RMND5B, MIER2, PROP1, MIDN, ATP5F1D, CNN2, TMEM259, GRIN3B, TESPA1, NEUROD4, OR9K2, OR6C74, OR6C6, WDR18, OR6C4, OR10A7, RUFY1, HNRNPH1, DSC1, LOC202181,
DSC2, CALCOCO1, ATP5MC2, MIR4745, PLPPR3, PTBP1, MIR3187, ZNF354B, DSG3, NOL4, CFD, ELANE, AZU1, PRTN3, CBARP, LOC728554, GTSF1, STK11, DSC3, TMEM198B, DNAJC14, MMP19, ORMDL2, GDF11, SARNP,
RDH5, CD63, NFE2, HNRNPA1, LINC02381, SMUG1, MIR3198-2, CBX5, MAML1, CANX, KISS1R, NCKAP1L, N4BP3, ABCA7, ESPL1, SLC61A1, MYG1, PFDN5, DSG4, HOXC6, MIR196A2, HOXC8, HOXC9, HOXC13-AS, HOTAIR,
LOC100240735, LOC100240734, HOXC11, HOXC10, HOXC13, HOXC12, B4GALT7, ARID3A, ATF7, LOC100652999, TFAP2D, TFAP2B, KLHL14, TPGS1, MADCAM1, COL23A1, CIMAP1D, GATA6, TBC1D9B, SQSTM1, MIR1229, MGAT4B, LTC4S, MRNIP, CTAGE1,
MIR148B, GPR84, RIOK3, SLC35D4, R3HDM4, SLC39A5, FLJ12825, HOXC5, MIR615, HOXC4, AAAS, RARG, NPFF, SP7, MAPK9, RASGEF1C, MIR340, RNF130, FAM193B, PDLIM7, TMED9, DOK3, DDX41, F12, PRR7-AS1,
SLC34A1, PRR7, GRK6, PFN3, RGS14, LMAN2, NPC1, ANKRD29, TTC39C, DBN1, MED16, PA2G4, RPL41, ZC3H10, RPS26, SUOX, RAB5B, IKZF4, CDK2, PMEL, DGKA, PYM1, MPV17L2, RAB3A, IFI30,
PIK3R2, ASXL3, PDE4C, MAST3, RHAG, CRISP3, PGK2, CRISP2, ITGA7, BLOC1S1-RDH5, BLOC1S1, COPZ1, ZNF385A, KCNU1, IQCN, LOC729966, JUND, MIR3188, MYL6, ESYT1, MYL6B, SMARCC2, ADAMTS2, FGFR4, ZNF346,
SPATA31J1, MXD3, PRELID1, RAB24, FAM153CP, NSD1, CNPY2, RMC1, UIMC1, IL12RB1, HEIH, LINC00847, ZFP62, MGAT1, ITGA5, RPS16P5, C6orf141, GFPT2, OR2Y1, LSM4, NABP2, SCGB3A1, FLT4, TMEM59L, KLHL26,
REX1BD, CRLF1, PAN2, IL23A, APOF, STAT2, AMHR2, PRR13, TARBP2, PCBP2, MAP3K12, SP1, TIMELESS, MIP, SPRYD4, CSTF3, LINC00294, TCP11L1, RBMS2, CS, COQ10A, GLS2, DEFB114, DEFB113, LAMA3,
MIR3189, DEFB133, CRISP1, GLYATL3, COMP, ELOVL5, MIR5685, CRTC1, LRRC25, ISYNA1, SSBP4, MYO18B, KLHL31, ANKRD52, MAPRE2, DEFB112, DEFB110, CNOT6, GDF15, LRRC1, RNF41, SLC16A7, SLC5A5, KCNN1, RPL18A,
SNORA68, ARRDC2, FKBP8, UBA52, SNORD59B, ATP5F1B, BAZ2A, SNORD59A, NWD1, TMEM38A, RDH16, SDR9C7, HAUS8, MAP1S, FCHO1, CBY3, FBXO9, CILK1, GSTA3, GSTA4, ANO8, GTPBP3, UNC13A, NIBAN3, PGLS,
SLC27A1, COLGALT1, CCDC124, BTNL9, GSTA7P, KXD1, PTGES3, NXNL1, MVB12A, TMEM221, BST2, NACA, HSD17B6, GCLC, PLVAP, MYO9B, SNRPD3, LRRC75B, SMIM7, STAT6, F2RL3, SIN3B, JAK3, INSL3, PGPEP1,
B3GNT3, FAM226B, FAM226A, MRPL34, DDA1, ABHD8, ANKLE1, GSTA1, ELL, GSTA5, GCM1, MIR4638, TRIM41, SNORD96A, SNORD95, RACK1, CHERP, CALR3, C19orf44, GGT1, POM121L10P, BCRP3, GUCD1, BTNL8, TMEM14A,
LOC730101, TRAM2, PAQR8, EFHC1, PRIM1, COXFA4L2, SHMT2, ZBTB39, ACKR5, MYO1A, TAC3, FAM32A, NAB2, R3HDM2, STAC3, TRIM52, CIB3, TOP1P2, PIWIL3, MMUT, NR2F6, OCEL1, USE1, UPF1, GDF1,
CERS1, USHBP1, BABAM1, KLF2, MCM3, MIR133B, IL17F, IL17A, MIR206, MIR1228, NXPH4, HSH2D, AP1M1, NEMP1, LRP1, HOMER3, DDX49, COPE, TRIM7, CCDC178, OR10H5, OR10H1, EBLN2, UPB1, UCA1,
SUGP2, RAB8A, SPMAP2, OR2V1, OR2V2, LINC00870, PCDHA10, SLC35E1, ADORA2A, ADORA2A-AS1, EPS15L1, CNTN3, LINC00661, CYP4F24P, SLC25A42, CYP4F11, ARMC6, OR10H4, CYP4F2, SUSD2, CENPQ, GGT5, TPM4, POM121L9P, BTNL3,
FEZF2, PKHD1, ZNF717, ROPN1B, SAMD1, LOC113230, PRKACA, RLN3, LINC00905, SHQ1, CYP4F3, OR10H3, GXYLT2, PPP4R2, PTPRG-AS1, MIR1284, PROK2, GPR27, RYBP, EIF4E3, CABIN1, CEP15, TAFA4, NDUFB7, MIR639,
DNAJB1, PDZRN3, TECR, PALM3, ASF1B, IL27RA, TMEM161A, CYP4F8, CD86, OR10H2, GGTLC2, POM121L1P, CLEC17A, RASAL3, CPAMD8, ARHGAP9, PRAME, TAS2R43, PTGER1, GIPC1, BORCS8, BORCS8-MEF2B, MEF2B, MAU2, SUGP1,
TM6SF2, HAPLN4, LINC00698, MIR3136, TMF1, CASR, DCAF15, RFX1, CYP4F22, PGLYRP2, ILDR1, POLQ, DTX3L, MIX23, CSTA, FAM162A, WDR5B, FOXP1, HCLS1, ROBO2, EPHX3, BRD4, OR7C1, ZNF333, INHBC,
WIZ, MIR1470, AKAP8L, AKAP8, OR7C2, DDIT3, MARS1, PARP14, PARP15, LOC648691, ADGRL1, LOC100507373, NCAN, RFXANK, NR2C2AP, UBA3, PODNL1, EOGT, SLC15A2, SPECC1L, EAF2, PARP9, ARGFX, FRMD4B, KPNA1,
STXBP5L, MAGI1-AS1, OR7A17, TMEM121B, OR7A5, OR7A10, THUMPD2, ADGRE2, SLC49A4, LOC100129550, ZNF280A, ZNF280B, SLC1A6, INHBE, GLI1, MBD6, PKN1, GATAD2A, HSPBAP1, OR4F17, ATP23, LMOD3, ARL6IP5, NUP210P1, SEC22A,
CECR2, BID, BCL2L13, TEKTL1, IQCB1, ATP6V1E1, GOLGB1, IL17RA, CC2D1A, PDIA5, FBXO40, CWF19L2, SEMA5B, HDHD5, HDHD5-AS1, LEMD2, MLN, CECR3, ADA2, DCTN2, LINC01016, C3orf22, TXNRD3, LOC100506844, CHST13,
UROC1, CFAP100, ZXDC, HACD2, MED26, IP6K3, GAB4, NOTCH3, MIR3198-1, MYLK-AS1, ADCY5, HLA-DPB2, ALDH1L1-AS1, ALDH1L1, HLA-DOA, SLC41A3, HLA-DPA1, HLA-DPB1, BRME1, MIR181C, NANOS3, MIR181D, ADGRE5, BAK1, LINC00336,
GGNBP1, KBTBD8, MIR23AHG, MIR27A, MIR23A, MIR24-2, C19orf53, HSFY1P1, ZBTB9, SNTN, MIR5004, PHF1, CUTA, C3orf49, THOC7, SYNGAP1, ERBB3, LOC100294145, KLF15, SYNPR, PCDHA7, PCDHA3, PCDHA1, PCDHA6, PCDHA2,
PCDHA4, PCDHA5, ATXN7, SFTPA2, MIR4272, UQCC2, KIFC1, LOC285847, CLPSL2, ARMC12, ALDH1L1-AS2, MIR5690, CASP14, ETV7, LHFPL5, PCDHA8, PCDHA9, CHCHD6, CECR7

Low copy number (776):
CX3CL1, TRIM22, TNFRSF13C, RASAL1, FANCC, KRT16P2, GLT1D1, LOC392196, ZNF705D, SPATA31A6, USP17L7, USP17L2, FAM66D, LOC100133267, DEFB130A, FAM74A4, SMAD4, SETDB1, ADGRL3, FOXD4L6, ZNG1F, PAK3, TIMM23, MYOM2, CLNK,
NDUFAF8, TEPSIN, MLLT10P1, LRCH2, DACH2, MIR657, MIR1250, MIR3065, MIR338, CEP131, ELMO1, PHF8, FRG1BP, CELF2, AFF2, PUS7, PVALEF, LOC729732, USP32P1, PRR5-ARHGAP8, SLC38A10, PLXDC2, DYRK2, PXN-AS1, PLA2G1B,
PXN, SIRT4, BICDL1, OR2T35, RPLP0, MIR5692A1, RAB35, SVIL, LIMCH1, LLPH, LRRC10, CCT2, LYZ, MIR3913-1, MIR3913-2, MIR1279, YEATS4, ARNT, CAND1, RPSAP52, HELB, TMBIM4, RPL6, PRKAB1, MIR1178,
MSI1, LINC01347, MIR4498, CPSF6, LOC100507250, SLC35E3, RAP1B, SNORA70G, NAA25, ERP29, TMEM116, TRAFD1, IRAK3, OAS1, TRIAP1, COX6A1, GATC, SRSF9, DYNLL1, NRAV, LHX5, CFAP73, SLC8B1, DDX54, RITA1,
DRC10, TPCN1, SDSL, SDS, HRK, RFC5, PEBP1, CTF1, MIR762, BCL7C, FBXL19-AS1, STX1B, HSD3B7, ORAI3, MIR4519, FBXL19, SETD1A, STX4, MIR4472-2, KIR2DL4, SYK, PTPRB, KCNMB4, CNOT2, BEST3,
PHETA1, CPM, NUP107, MDM2, RAN, TBC1D30, LINC02389, MSRB3, ADAM1A, USP30-AS1, HMGA2, HECTD4, DTX1, OAS3, OAS2, RPH3A, ALKBH2, POP5, RNF10, PLBD2, HNF1A-AS1, HNF1A, ACADS, MLEC, UNC119B,
MIR4700, CLUHP3, PI15, LINC00173, MAP1LC3B2, WSB2, VSIG10, ZNF668, ZNF646, SUDS3, HSPB8, LINC00273, XPOT, TBK1, MIR548Z, MIR548C, THAP2, ZFC3H1, SH2B3, AVPR1A, RXYLT1, GNS, CAMKK2, STX2, CUX2,
WIF1, IFNG, IL26, SAXO6, IL22, LEMD3, KICS2, MAPKAPK5-AS1, ALDH2, USP30, TBX3, KCTD10, FOXN4, UNG, TMEM233, COQ5, OASL, CABP1, AHSP, YBX3P1, ZNF843, COX6A2, PYDC1, SPRING1, VKORC1,
PRSS53, MIR620, FBXO21, FAABTP, GCN1, MRS2P2, TBC1D15, C12orf56, CCDC60, SPPL3, BAIAP2, PTPN11, MIR4677, MIRLET7I, LINC01465, MON2, P2RX4, MYL2, VHRT, RNFT2, NOS1, MAPKAPK5, LINC01257, SVOP, DAO,
RAB21, MMAB, UBE3B, GIT2, TBX5-AS1, TBX5, ZNF629, ITGAD, ARMC5, ITGAX, TGFB1I1, SLC5A2, PYCARD, TRIM72, BCKDK, LINC00934, PTPRR, TSPAN8, GPIHBP1, RAB3IP, RASSF3, ANAPC5, PPP1CC, HVCN1, TCTN1,
ANAPC7, RAD9B, ARPC3, ATP2A2, FAM216A, VPS29, GPN3, IFT81, ANKRD13A, C12orf76, TMEM263, CRY1, APPL2, NOPCHAP1, RIC8B, C12orf75, ACAD10, PAH, LINC00485, FICD, ISCU, SART3, CORO1C, SELPLG, TMEM119,
ASCL1, MIR4497, MVK, TCHP, FAM222A, FAM222A-AS1, TCTN2, ZNF764, DCTPP1, ZNF771, FUS, P2RX7, C12orf43, LOC730183, FBRS, SNORA30, LOC100862671, SRCAP, ITGAM, RUSF1, PRSS36, KAT8, PRSS8, DPY19L2, TRHDE-AS1,
FBXW8, ZNF267, ZNF84, ZNF140, SNRNP35, RILPL1, MIR3908, DDX55, TMED2, RILPL2, KMT5A, LOC644669, USP15, CCDC63, PPTC7, FZD10, FZD10-AS1, GNPTAB, DHX38, MTERF2, TCP11L2, LOC100505978, MLXIP, BRAP, DRAM1,
SYCP3, SSH1, TRPV4, GLTP, MORN3, CRISPLD1, HCFC2, SEPHS2, MIR4518, ZNF747, EXO1, ZNF688, ZNF785, ZNF689, TBC1D10B, SEPTIN1, MYL11, ZNF48, CFAP119, PHKG2, RNF40, KRABD5, LOC613037, MAP1LC3C, GDPD3,
MAPK3, MED13L, SLC2A9, OGFOD2, MIR4304, ARL6IP4, CDK2AP1, MTRFR, EIF2B1, C12orf42, SNORA49, LOC100130238, EP400P1, NOC4L, GALNT9, DDX51, LOC100190940, WASHC4, WASHC3, CKAP4, DIABLO, B3GNT4, VPS33A, SRGAP1, SPIC,
ATP6V0A2, IGF1, ORAI1, MIR3922, CHML, CD2BP2, NFYB, NT5DC3, HSP90B1, TDG, UQCC6, MIR3652, GLT8D2, ZNF768, ITGAL, PRR14, TRHDE, CORO1A, YPEL3, FIMP1, TLCD3B, ALDOA, TBX6, PPP4C, PIWIL1,
CEP170, LRCOL1, PSMD9, PITPNM2, LOC100507091, MPHOSPH9, IL31, CD19, MIR4517, NFATC2IP, RABEP2, SPNS1, LAT, SH2B1, ATP2A1, LOC100289092, FH, KIR2DS4, OPN3, RPS7P5, PPM1H, SETD1B, LINC01089, FRS2, RNF34,
SLC41A2, BCL7A, ARL1, ASCL4, PRDM4, PWP1, WSCD2, LOC728739, RFX4, ALDH1L2, LOC100287944, NUP37, NUAK1, UTP20, SLC17A8, MYBPC1, PMCH, FBRSL1, MIR4721, ATXN2L, TUFM, C16orf54, PRRT2, ZG16, KIF22,
MAZ, PAGR1, CDIPTOSP, CDIPT, MVP, SEZ6L2, ASPHD1, KCTD13, TMEM219, ZNF10, LGR5, CLIP1-AS1, CLIP1, HPD, SBNO1, LRRC43, GTF2H3, GREM2, RRN3P2, HIP1R, DENR, HCAR1, HCAR3, CCDC62, EP400,
MMP17, SFSWAP, KMO, PUS1, ATXN7L3B, FAM90A10, FAM90A7, RHOF, SMG1P5, GAS2L3, CHPT1, ABCB9, TMEM120B, CMKLR1, ZNF26, DEPDC4, SCYL2, PMS2, CIT, HIRIP3, QPRT, SPN, ZCCHC8, P2RX2, SDCCAG8,
GBP3, LOC100507377, VPS37B, HCAR2, ULK1, SRRM4, RSRC2, MST1L, METAP2, HAL, ELK3, MIR331, MIR3685, SPAG11A, ZNF605, PDILT, PARPBP, LYRM1, CAPS2, CCDC92, GLIPR1L1, ABCA15P, ANKS4B, CRYM, ZP2,
LDAF1, SLC9A7P1, ZNF268, BLTP3B, C16orf82, KDM2B, APOBR, IL27, CLN3, NUPR1, SLC7A5P1, IL21R-AS1, FLJ21408, MOSMO, VWA3A, UQCRC2, MIR5188, UBC, DHX37, HAPSTR1, SBK1, LOC554206, KNTC1, KRR1, GLIPR1,
UMOD, USP44, LTA4H, CCDC38, MIR4303, COQ7, TMC7, ITPRIPL2, MIR3180-4, CFAP251, MIR1251, CLEC19A, GDE1, CCP110, VPS35L, TMC5, DCUN1D3, LOC81691, ERI2, ACSM3, THUMPD1, KCNC2, MIR5700, CEP83-DT, ZNF664,
MYO1H, DNAH10, GLIPR1L2, TMPO-AS1, LOC643770, DNAH3, RRN3P1, COG7, ACTR6, ATF7IP2, MIR135A2, DEFB4B, TESC, CDK17, SGF29, SULT1A2, ERCC4, PDZD9, BCAR4, AMDHD1, DEXI, AACS, MIR3123, RFLNA, ARL6IP1,
LCMT1-AS2, ZKSCAN2, STAB2, GP2, TTC41P, SMG1, RRN3, RBBP6, SYT17, DEFB4A, LINC00939, KNOP1, ACSM1, SNORA53, NUBP1, TVP23A, TMPO, ACACB, LINC00943, EMP2, SCNN1G, GOLGA2P5, MIR1827, EARS2, GGA2,
XPO6, MIR484, MIR4718, MPV17L, TNFRSF17, HS3ST2, DOC2A, INO80E, KDM8, MIR365A, BFAR, MIR193B, SLC15A4, TSPAN19, SLC6A15, NSMCE1, BBS10, ALX1, ZC3H7A, PGAM5, RSL1D1, TMEM186, MIR618, MIR4699, TAOK3,
CHP2, RPS15A, AQP8, LCMT1, TAFA2, TNRC6A, SLC5A11, SNRPF, CACNG3, NTN4, CEP20, ZNF705B, NR2C1, KRT19P2, MIR492, NDUFA12, GPRC5B, SLC25A3, MKRN9P, ACSM5, CEP83, MYF6, MYF5, MIR617, UBFD1,
NTS, MARF1, CDR2, MRTFB, GTF3C1, IL21R, RASSF9, OSBPL8, EEF2K, LITAF, TNP2, PRM1, PRM3, PRM2, IGSF6, SOCS1, KERA, LUM, EPYC, CCER1, LOC100128554, WDR64, VEZT, GSPT1, CHFR,
GALNT4, POC1B-GALNT4, POLR3B, METTL22, ACSM2A, TMEM114, IKBIP, APAF1, RLIG1, TMTC3, CEP290, ZC3H11D, LOC728084, CIITA, LOC440117, LINC00944, TEKT5, SCNN1B, NDUFAB1, CLLU1-AS1, CLLU1, PLEKHG7, TAOK2, POLR3E, PHLDA1,
NAP1L1, LRRIQ1, SCARB1, RMI2, DCN, LINC00615, CSRP2, ZDHHC17, ARHGAP17, GOLGA3, DUSP6, ATP2B1, MIR1252, ERN2, NEDD1, ATP2B1-AS1, PLA2G10, ABTB3, POU6F2, ANO4, ACSM2B, KITLG, CCDC59, NDE1, LIN7A,
USP31, PALB2, RRN3P3, PARN, TXNDC11, CLEC16A, METTL9, ANKLE2, E2F7, ACSS3, USP7, MIR3612, SNN, POC1B, ALLC, PLK1, OR2T27, PMM2, SLC5A8, DCTN5, MRPL42, SOCS2, SOCS2-AS1, CPPED1, BTG1,
SULT1A1

Gene set: PANC0327
